Organism: Homo sapiens
Source: Enrichr library ProteomicsDB 2020
Set type: proteins with high abundance in a cell line or tissue by mass spectrometry
Resource: https://www.proteomicsdb.org/

Genes (458):
ABCD3, ABCF2, ABRACL, ACAD11, ACTR3B, ACY1, ADAM17, ADAT1, AFF4, AGMAT, AHDC1, AHSA1, AK1, AKR7A2, AKR7A3, AKTIP, ALKBH3, ALYREF, ANP32A, ANTXR2, AP1S1, AP4M1, AP5Z1, AQR, ARHGAP39,
ARHGDIA, ARL1, ASB6, ASNS, BANP, BARD1, BCCIP, BCOR, BID, BIN3, BIRC2, BOP1, BRD7, BRIX1, BRPF1, C3orf38, C6orf120, CACYBP, CALB2, CALR, CAND1, CAPZA1, CASZ1, CBFA2T2, CBFB,
CBL, CBX3, CD63, CD68, CDC26, CDC37L1, CDK7, CHM, CHML, CISD1, CLCN3, COPS8, COQ3, CPOX, CPSF4, CS, CSNK1A1, CSNK2A1, CSNK2A2, CSPP1, CTIF, CTPS1, CUTA, CYC1, DAXX,
DAZAP1, DDRGK1, DDX10, DDX17, DDX31, DDX39A, DDX39B, DDX49, DDX52, DECR1, DEK, DGKE, DHX30, DHX38, DIMT1, DIS3L, DLD, DNAJA3, DNAJC8, DNTTIP2, DOLK, DPY30, DR1, DRAP1, DUSP11,
DUSP12, DYNC1LI2, EAPP, ECE2, EEF1B2, EIF2S2, EIF3B, EIF3F, EIF3L, EIF6, EMC2, EMC3, ENGASE, ENO2, EPC1, EPG5, ERCC2, ERGIC2, ERO1B, ESRRA, ETNK1, EVI5, EXOSC3, EXOSC5, FAAP100,
FARSA, FBLL1, FBXL15, FBXO11, FCER1G, FCHSD1, FECH, FKBP11, FRMD4A, FSD1L, FTL, FUBP3, FUCA2, GART, GEMIN6, GFER, GFUS, GLIPR1, GLRX, GMPR, GNA11, GNAI2, GNL1, GNPDA1, GNPDA2,
GOT2, GPSM1, GRAMD4, GSTO1, GTF2H1, GTF2H3, GTF2H4, GTF2IRD1, GTF3C4, GTPBP10, GTPBP4, GYS1, H2AC21, H3-3B, HDHD3, HINT1, HMGN5, HNRNPA3, HNRNPU, HPDL, HSP90AB2P, HSPA14, HSPE1, IAH1, IARS1,
IFRD2, ILF3, IMPA1, ING1, INO80B, ITGB8, ITPR3, JMJD6, JUN, KARS1, KAT2A, KCNK1, KDM6A, KDSR, KHDRBS1, KIF3B, KIFBP, KXD1, LARP6, LATS1, LIG4, LIN9, LMTK2, LRWD1, LSM2,
LYST, MACROH2A2, MAGOH, MANSC1, MAP2K1, MAP2K2, MAPK8, MARS2, MAT2A, MATR3, MBOAT7, MED10, MED19, MED21, MED9, MEPCE, METTL17, MGST3, MKLN1, MMS22L, MNAT1, MOB4, MPST, MRPS14, MRPS18B,
MRPS23, MRPS24, MRPS33, MRS2, MRTO4, MSI1, MT-ND6, MTAP, MTFR1, MYC, MYL6B, NACC1, NCS1, NDEL1, NDUFA11, NDUFA9, NDUFAF5, NDUFS2, NDUFS3, NEDD4, NGRN, NIFK, NLE1, NME6, NOC4L,
NOP56, NOP58, NOTCH1, NPM1, NPM3, NSMAF, NSUN2, NUDCD1, NUDT5, OPLAH, ORC4, OSBPL8, PANK3, PDCD7, PDE12, PDZD8, PEX5, PHB1, PHB2, PHF12, PHF21A, PIKFYVE, PKD1, PLGRKT, PLIN2,
PLXNA2, PMPCA, PNP, PNPT1, POLG, POLI, POLR1F, PPM1G, PPP1R9A, PPP2R2A, PRDX3, PRDX6, PREB, PROCR, PRPF18, PRPF8, PSMB7, PSMC1, PSMD1, PSMD2, PSMD5, PSMD6, PSPH, PTDSS1, PTGES3,
PTK2, PTRH1, RAB3IP, RANBP6, RARS1, RASA1, RBM10, RBM8A, RBPJ, RCC1, REST, REXO2, RGL2, RING1, RIPK2, RIT1, RNF123, RNF139, RNF168, ROMO1, RP9, RPA3, RPL22L1, RPL26, RPL26L1,
RPL35, RPL36, RPL4, RPL6, RPL8, RPLP2, RPP40, RPS10, RPS13, RPS14, RPS15A, RPS18, RPS28, RPS3, RPS3A, RPS6, RPS7, RPS9, RPSA, RSAD1, RTTN, RUSC1, RWDD4, RXRA, RXRB,
S100A6, SACK1G, SARS1, SEC14L2, SEC61B, SECISBP2, SENP6, SESN2, SGTB, SIK2, SIRT3, SIX4, SLC12A4, SLC25A32, SLC27A4, SLC38A2, SLC4A2, SMG5, SMURF2, SNRNP70, SNRPC, SNX14, SNX24, SORBS3, SPG21,
SPOUT1, SPRY4, SREBF2, SRP9, SRPK1, SSR4, STAM2, STARD13, STOML2, STT3A, STT3B, SUB1, SUCLA2, SURF4, TACC2, TAF5, TARS3, TBC1D13, TBCEL, TBX3, TFPI, THNSL1, THTPA, TMBIM1, TMEM120A,
TMEM120B, TMEM168, TMEM50B, TMEM70, TMEM9, TNRC18, TNRC6B, TNRC6C, TOM1L1, TOMM40, TOMM70, TP53I11, TPCN1, TPD52L2, TRAP1, TRERF1, TRIM14, TRMT1, TRMT11, TRMT112, TRMT61A, TRMT61B, TRNT1, TSC22D2, TSEN34,
TSPYL1, TTC21B, TTF1, TTLL12, TTPAL, TUFM, TWF2, TWSG1, TXNL1, UAP1, UAP1L1, UBE3C, UBN2, UNC119B, UNG, UNK, UPP1, URM1, USP14, USP40, UTP25, WDFY1, WDR26, WDR74, WDSUB1,
ZBTB2, ZFPL1, ZFYVE9, ZMAT2, ZNF148, ZNF207, ZNF451, ZNHIT6

Gene set: Colon RKO BTO:0001890 RKO R2
